Organism: Mus musculus
Source: Gene Ontology annotations
Aspect: molecular function
Evidence codes: IEA electronic annotation; ISO sequence orthology

Genes annotated directly (1):
- Aox1: enables, IEA; ISO

GO term: aryl-aldehyde oxidase activity
Catalysis of the reaction: an aromatic aldehyde + O2 + H2O = an aromatic carboxylate + H2O2 + H+.
Identifier: GO:0018488
Parent terms: is a aldehyde oxidase activity
